mucopolysaccharidosis Ih
Rattus norvegicus, Rat Genome Database disease ontology annotations

A mucopolysaccharidosis I characterized by a severe phenotype that includes dysostosis multiplex, cognitive impairment, heart disease, respiratory problems, corneal clouding, hepatosplenomegaly, coarse facies and reduced life expectancy that has material basis in homozygous or compound heterozygous mutation in the IDUA gene on chromosome 4p16.3.

Identifier: DOID:0111390
Synonyms: dysostosis multiplex; dysostosis multiplex syndrome; Gargoylism; Gargoylisms; Hurler's Disease; Hurler's Syndrome
Parent terms: is a autosomal recessive disease; is a mucopolysaccharidosis I
Evidence codes: ISO sequence orthology

Genes annotated directly (8):
- Col27a1 (collagen type XXVII alpha 1 chain): ISO from ClinVar
- Pitx1 (paired-like homeodomain 1): ISO from ClinVar PMID:25741868
- Glb1 (galactosidase, beta 1): ISO from ClinVar PMID:25741868
- Ids (iduronate 2-sulfatase): ISO from ClinVar PMID:10215411
- Idua (alpha-L-iduronidase): ISO from OMIM; ISO from ClinVar PMID:10735634
- Gnptab (N-acetylglucosamine-1-phosphate transferase subunits alpha and beta): ISO from ClinVar PMID:25741868
- Trpv4 (transient receptor potential cation channel, subfamily V, member 4): ISO from ClinVar PMID:20425821
- Acan (aggrecan): ISO from ClinVar PMID:25741868
